# cGMP-inhibited cyclic-nucleotide phosphodiesterase activity

Organism: Homo sapiens
Source: miEAA, miRPathDB GO Molecular function mature

microRNAs (1):
hsa-miR-128-3p
